Organism: Mus musculus
Source: RegNetwork

Targets (4):
- Bap1 (Brca1 associated protein 1)
- Rxra (retinoid X receptor alpha)
- Rarb (retinoic acid receptor, beta)
- Ogt (O-linked N-acetylglucosamine (GlcNAc) transferase (UDP-N-acetylglucosamine:polypeptide-N-acetylglucosaminyl transferase))

Regulator: Asxl1 (ASXL transcriptional regulator 1)
